GO term: pyridoxal phosphatase activity
Species: Macaca mulatta
Database: Gene Ontology annotations
Description: Catalysis of the reaction: pyridoxal 5'-phosphate + H2O = pyridoxal + phosphate.
Identifier: GO:0033883
Parent terms: is a phosphatase activity
Aspect: molecular function
Evidence codes: IEA electronic annotation

Genes annotated directly (3):
- PDXP (pyridoxal phosphatase): enables, IEA
- SH3BP1 (SH3 domain binding protein 1): enables, IEA
- ALPL (alkaline phosphatase, biomineralization associated): enables, IEA
